Organism: Homo sapiens
Source: LncTarD

Positively regulated targets (1):
- YAF2 (YY1 associated factor 2): Osteoarthritis, ceRNA(miR-141), apoptosis process(+); PMID 30672021

Negatively regulated targets (4):
- BAX (BCL2 associated X, apoptosis regulator): Urinary bladder cancer, cell proliferation(+);cell migration(+);apoptosis process(-); PMID 33855047
- CDH1 (cadherin 1): Urinary bladder cancer, cell proliferation(+);cell migration(+);apoptosis process(-); PMID 33855047
- CDKN1A (cyclin dependent kinase inhibitor 1A): Urinary bladder cancer, cell proliferation(+);cell migration(+);apoptosis process(-); PMID 33855047
- HMGB2 (high mobility group box 2): Colorectal cancer, epithelial to mesenchymal transition(+);apoptosis process(-);; PMID 32067238

Regulator (lncRNA or gene): SYNE3 (spectrin repeat containing nuclear envelope family member 3)
